Organism: Drosophila melanogaster
Source: ChIP-Atlas target genes
Method: ChIP-seq peaks within 1 kb of the transcription start site, averaged over public experiments; at most 1,000 genes are listed

Genes ranked by mean peak score (163):
ORY CG14448 CG9689 Cp38 Ste12DOR pHCl-1 CG15317 CG43798 Moe CG32813 SteXh:CG42398 Muc30E Mtl CG5611 CG12581 Ubi-p63E alpha-Man-IIb CG1965 CG1105 Drat mRpS10 Pih1D1 MRP Art3 CG13921
stumps CG34316 TTLL4B CG13287 fdl Ssl1 Chro wake chn Pdrg1 Pal1 Muc26B SrpRbeta CG6511 CG32022 RasGAP1 elav CG43116 Fkbp14 gish CG3544 elm MED27 ebi Mms19
Kat60 AP-2alpha CG8892 CG34126 Adf1 stet l(3)05822 PRAS40 Dlc90F simj kuk PTPMT1 Hrd3 RpS20 CG17271 alc aay CG8788 CG44286 RapGAP1 E(spl)m7-HLH Dpit47 SLIRP2 Mkk4 unc-5
Tango1 NimC4 Eip75B CG9663 CG31635 CG11050 CG1888 ninaG Sptz Tat Shc scb Poxm Btk px pes numb l(2)gd1 Reps E(spl)mdelta-HLH CIA30 CG7601 bowl ERR Atg18a
Rho1 CG8414 larp out imd Dp1 CAP B4 eIF3c brwl CCHa1-R scrt pre-mod(mdg4)-Y pre-mod(mdg4)-X pre-mod(mdg4)-W pre-mod(mdg4)-V pre-mod(mdg4)-U pre-mod(mdg4)-E pre-mod(mdg4)-C pre-mod(mdg4)-AE pre-mod(mdg4)-AD pre-mod(mdg4)-AB Ste:CG33247 Ste:CG33237 Fer2LCH
Fer1HCH Ste:CG33243 Ste:CG33239 Ste:CG33236 tum Uba3 PIG-F Lon His2B:CG33910 His2B:CG33908 His2B:CG33906 His2B:CG33902 His2B:CG33900 His2B:CG33888 His2B:CG33886 His2B:CG33884 His2B:CG33880 His2B:CG33878 His2B:CG33870 His2B:CG17949 RhoBTB Ide Sox14 brun Rab3GAP1
CG2614 CG14352 CAH3 Vps33B Fur1 His1:CG33864 His1:CG33849 His1:CG33846 His1:CG33843 His1:CG33840 His1:CG33837 His1:CG33801 pdgy

Factor: Dfd (Deformed)
